Cell type: Astrocyte, Brain
Species: Homo sapiens
Database: CellMarker 2.0
Cell Ontology: CL:0000127
Papers: Measurement of glial fibrillary acidic protein in blood: an analytical method. Clinica chimica acta; international journal of clinical chemistry 2002 (PMID 12417106) | A survey of human brain transcriptome diversity at the single cell level. Proceedings of the National Academy of Sciences of the United States of America 2015 (PMID 26060301) | Generation of GFAP::GFP astrocyte reporter lines from human adult fibroblast-derived iPS cells using zinc-finger nuclease technology. Glia 2015 (PMID 26295203) | Effects of Exogenous NUB1 Expression in the Striatum of HDQ175/Q7 Mice. Journal of Huntington's disease 2016 (PMID 27314618) | Gene Expression Analysis of Neurons and Astrocytes Isolated by Laser Capture Microdissection from Frozen Human Brain Tissues. Frontiers in molecular neuroscience 2016 (PMID 27587997) | Single-cell RNA-seq supports a developmental hierarchy in human oligodendroglioma. Nature 2016 (PMID 27806376) | SOX9 Is an Astrocyte-Specific Nuclear Marker in the Adult Brain Outside the Neurogenic Regions. The Journal of neuroscience : the official journal of the Society for 2017 (PMID 28336567) | hESC-Derived Thalamic Organoids Form Reciprocal Projections When Fused with Cortical Organoids. Cell stem cell 2019 (PMID 30799279)
Tissue: Brain
Condition: normal

Marker genes (479):
- ABCA1: experiment (PMID 35105355)
- ACSBG1: experiment (PMID 34376242)
- ACSL6: single-cell sequencing (PMID 27806376)
- ADCYAP1R1: single-cell sequencing (PMID 27806376)
- ADD3: experiment (PMID 35105355)
- ADK: experiment (PMID 35105355)
- AEBP1 (AE binding protein 1): experiment (PMID 35105355)
- AFF1: experiment (PMID 35105355)
- AGT: experiment (PMID 35105355)
- ALDH1A1: experiment (PMID 32341540, 35210419)
- ALDH1L1: review (PMID 31283899)
- ALDOC: experiment (PMID 35105355)
- ANGPT1: experiment (PMID 35105355)
- ANK2: experiment (PMID 35105355)
- ANLN: single-cell sequencing (PMID 27806376)
- APC: reported as GS; experiment (PMID 32469469, 35109872)
- APLP2: experiment (PMID 35105355)
- APOE (apolipoprotein E): experiment (PMID 35105355)
- AQP4: experiment (PMID 35105355)
- ARHGAP6: experiment (PMID 35105355)
- ARHGEF26 (Rho guanine nucleotide exchange factor 26): single-cell sequencing (PMID 27806376)
- ARHGEF4: experiment (PMID 35105355)
- ASPG: experiment (PMID 35105355)
- ATF3 (activating transcription factor 3): single-cell sequencing (PMID 27806376)
- ATP13A4: single-cell sequencing (PMID 26060301, 27806376)
- ATP1A1: experiment (PMID 35105355)
- ATP1A2: experiment (PMID 33657375)
- ATP1B2: experiment (PMID 35105355)
- ATP6AP2: experiment (PMID 35105355)
- ATP6V0E1: experiment (PMID 35105355)
- ATRAID: experiment (PMID 35105355)
- B2M: experiment (PMID 35105355)
- BBOX1: single-cell sequencing (PMID 27806376)
- BCAP31: experiment (PMID 35105355)
- BCL2: experiment (PMID 35105355)
- BIRC6: experiment (PMID 35105355)
- BMPR1B: experiment (PMID 31693905); single-cell sequencing (PMID 26060301)
- BTG2: single-cell sequencing (PMID 27806376)
- C16orf89: single-cell sequencing (PMID 26060301)
- C1QA: experiment (PMID 35105355)
- C4B: experiment (PMID 35105355)
- C5AR1 (complement C5a receptor 1): reported as CD88; company (PMID )
- CA12 (carbonic anhydrase 12): single-cell sequencing (PMID 27806376)
- CACNA2D3: experiment (PMID 35105355)
- CACNB2 (calcium voltage-gated channel auxiliary subunit beta 2): experiment (PMID 35105355)
- CADM2: experiment (PMID 35105355)
- CADPS: experiment (PMID 35105355)
- CASQ1: single-cell sequencing (PMID 27806376)
- CASTOR1: reported as GATSL3; single-cell sequencing (PMID 27806376)
- CAV2: experiment (PMID 35105355)
- CBS: single-cell sequencing (PMID 26060301, 27806376)
- CCN1: experiment (PMID 35105355)
- CD109: experiment (PMID 33008897)
- CD151: experiment (PMID 35105355)
- CD40: company (PMID )
- CD63: experiment (PMID 35105355)
- CD80: company (PMID )
- CD81: experiment (PMID 35105355)
- CD86: company (PMID )
- CD9: experiment (PMID 35105355)
- CDC42EP4: single-cell sequencing (PMID 27806376)
- CDH2: experiment (PMID 35105355)
- CDK5RAP3: experiment (PMID 35105355)
- CEBPB: experiment (PMID 35105355)
- CHI3L1: reported as YKL-40; experiment (PMID 31023379, 31932797, 35109872)
- Chil1: experiment (PMID 35105355)
- CHL1: experiment (PMID 35105355)
- CHRDL1: experiment (PMID 34376242); single-cell sequencing (PMID 26060301)
- CHST2: experiment (PMID 35105355)
- CHST9: single-cell sequencing (PMID 27806376)
- CKB: experiment (PMID 35105355)
- CLDND1: experiment (PMID 35105355)
- CLIC1: experiment (PMID 35105355)
- CLU: experiment (PMID 35105355)
- CNN3: experiment (PMID 35105355)
- COL12A1: experiment (PMID 33008897)
- COL16A1: experiment (PMID 35105355)
- CPE (carboxypeptidase E): experiment (PMID 35105355)
- CPNE5: single-cell sequencing (PMID 27806376)
- CPNE8: experiment (PMID 35105355)
- CPVL (carboxypeptidase vitellogenic like): single-cell sequencing (PMID 27806376)
- CRYAB: experiment (PMID 35105355)
- CSMD1: experiment (PMID 35105355)
- CST3: experiment (PMID 35105355)
- CTH: single-cell sequencing (PMID 26060301)
- CTNNBIP1: experiment (PMID 35105355)
- CTSB (cathepsin B): experiment (PMID 35105355)
- CTSD: experiment (PMID 35105355)
- CTSL: experiment (PMID 35105355)
- CYBRD1 (cytochrome b reductase 1): single-cell sequencing (PMID 26060301)
- CYP7B1: experiment (PMID 35105355)
- DAAM2: experiment (PMID 35105355)
- DAND5: single-cell sequencing (PMID 27806376)
- DAPK1: experiment (PMID 35105355)
- DBI: experiment (PMID 35105355)
- DDR1: experiment (PMID 35105355)
- DEGS1: experiment (PMID 35105355)
- DGKG: single-cell sequencing (PMID 27806376)
- DGKI: experiment (PMID 35105355)
- DHRS1: experiment (PMID 35105355)
- DIO2: experiment (PMID 31455859, 34376242)
- DKK3: single-cell sequencing (PMID 27806376)
- DLGAP1: experiment (PMID 35105355)
- DNAJB1: single-cell sequencing (PMID 27806376)
- DNASE2: single-cell sequencing (PMID 27806376)
- DOK5: single-cell sequencing (PMID 27806376)
- DPYD: experiment (PMID 35105355)
- DST: experiment (PMID 35105355)
- DTNA: single-cell sequencing (PMID 27806376)
- EDNRB: single-cell sequencing (PMID 27806376)
- EEF2: experiment (PMID 35105355)
- EEPD1 (endonuclease/exonuclease/phosphatase family domain containing 1): single-cell sequencing (PMID 27806376)
- EFCAB14: experiment (PMID 35105355)
- EFEMP1: single-cell sequencing (PMID 27806376)
- EFR3B (EFR3 homolog B): experiment (PMID 35105355)
- EGLN3: single-cell sequencing (PMID 27806376)
- ENOX1: experiment (PMID 35105355)
- ENPP5: experiment (PMID 35105355)
- EPAS1: single-cell sequencing (PMID 27806376)
- EPDR1: experiment (PMID 35105355)
- ERBIN: experiment (PMID 35105355)
- ERVW-1: experiment (PMID 31249382)
- ETNNPL: experiment (PMID 33230203)
- EZR: experiment (PMID 35105355)
- F3: experiment (PMID 34376242); single-cell sequencing (PMID 27806376)
- FABP7: experiment (PMID 35105355)
- FARS2: experiment (PMID 35105355)
- FBXO2: experiment (PMID 35105355)
- FGFR1: experiment (PMID 35105355)
- FGFR3: single-cell sequencing (PMID 26060301)
- FOS: experiment (PMID 35105355)
- FOSB: single-cell sequencing (PMID 27806376)
- FSTL1 (follistatin like 1): experiment (PMID 35105355)
- FTH1: experiment (PMID 35105355)
- FTL: experiment (PMID 35105355)
- FXYD1: experiment (PMID 35105355)
- FXYD7: experiment (PMID 35105355)
- GAB2: experiment (PMID 35105355)
- GABRB1: experiment (PMID 35105355)
- GADD45B: single-cell sequencing (PMID 27806376)
- GADD45G: experiment (PMID 35105355)
- GASK1B: reported as FAM198B; experiment (PMID 32485136)
- GDPD2: experiment (PMID 35105355)
- GFAP: experiment (PMID 35105355)
- GGTA1 (glycoprotein alpha-galactosyltransferase 1 (inactive)): experiment (PMID 35105355)
- GJA1: experiment (PMID 32341540, 32632204)
- GJB6: experiment (PMID 34376242)
- GLI3: single-cell sequencing (PMID 26060301)
- GLIS3: experiment (PMID 35105355)
- GLUL: experiment (PMID 32341540); single-cell sequencing (PMID 27806376)
- Gm10116: experiment (PMID 35105355)
- Gm14964: experiment (PMID 35105355)
- GM2A: experiment (PMID 35105355)
- Gm3448: experiment (PMID 35105355)
- Gm4876: experiment (PMID 35105355)
- GNA13: experiment (PMID 35105355)
- GNAI2: experiment (PMID 35105355)
- GOLGB1: experiment (PMID 35105355)
- GPC5 (glypican 5): experiment (PMID 35105355)
- GPM6B: experiment (PMID 35105355)
- GPR37L1: experiment (PMID 35105355)
- GPR75: single-cell sequencing (PMID 27806376)
- GPX4: experiment (PMID 35105355)
- GRAMD2B: reported as GRAMD3; single-cell sequencing (PMID 27806376)
- GRIA1: single-cell sequencing (PMID 27806376)
- GRID2: experiment (PMID 35105355)
- GRIK2: experiment (PMID 35105355)
- GRIN2C: experiment (PMID 35105355)
- GRM3: experiment (PMID 35105355)
- GRM5: experiment (PMID 35105355)
- GSN: experiment (PMID 35105355)
- GSR: experiment (PMID 35105355)
- GSTM1: experiment (PMID 35105355)
- H2-D1: experiment (PMID 35105355)
- H2-K1: experiment (PMID 35105355)
- H2BC4: experiment (PMID 35105355)
- HEPACAM: experiment (PMID 33731928); single-cell sequencing (PMID 27806376)
- HEPN1: experiment (PMID 33731928); single-cell sequencing (PMID 27806376)
- HEY1: single-cell sequencing (PMID 27806376)
- HGF: single-cell sequencing (PMID 26060301)
- HIF1A: single-cell sequencing (PMID 27806376)
- HIF3A: single-cell sequencing (PMID 27806376)
- HIVEP2 (HIVEP zinc finger 2): experiment (PMID 35105355)
- HLA-E: single-cell sequencing (PMID 27806376)
- HMGCLL1: experiment (PMID 35105355)
- HNMT: single-cell sequencing (PMID 27806376)
- HNRNPK: experiment (PMID 35105355)
- HOPX: experiment (PMID 35105355)
- HSD17B12: experiment (PMID 35105355)
- HSD17B4: experiment (PMID 35105355)
- HSPA2: experiment (PMID 35105355)
- HSPA5: experiment (PMID 35105355)
- HSPB8: single-cell sequencing (PMID 27806376)
- HSSD17B6: experiment (PMID 32485136)
- ID1: experiment (PMID 35105355)
- ID2: experiment (PMID 35105355)
- ID3: experiment (PMID 35105355)
- ID4: experiment (PMID 35105355)
- IDH2: experiment (PMID 35105355)
- IER2 (immediate early response 2): single-cell sequencing (PMID 27806376)
- IFITM3: experiment (PMID 35105355)
- IGFBP5: experiment (PMID 35105355)
- IGFBP7: single-cell sequencing (PMID 27806376)
- IL11RA: single-cell sequencing (PMID 27806376)
- IL17A: reported as IL-17; review (PMID 35296090)
- IL33: single-cell sequencing (PMID 27806376)
- IQCK: experiment (PMID 34767070)
- IRAG1: reported as MRVI1; experiment (PMID 32485136)
- ITGA1 (integrin subunit alpha 1): experiment (PMID 33008897)
- ITGA6: reported as CD49f; experiment (PMID 32485136, 35029059)
- ITGA7: single-cell sequencing (PMID 26060301)
- ITGB4 (integrin subunit beta 4): single-cell sequencing (PMID 26060301)
- ITGB8: experiment (PMID 35105355)
- ITIH3 (inter-alpha-trypsin inhibitor heavy chain 3): experiment (PMID 35105355)
- ITM2B: experiment (PMID 35105355)
- ITM2C: experiment (PMID 35105355)
- ITPKB: experiment (PMID 35105355)
- ITPR2: experiment (PMID 35105355)
- JUN: single-cell sequencing (PMID 27806376)
- JUNB: experiment (PMID 35105355)
- JUND: experiment (PMID 35105355)
- KCNH7: single-cell sequencing (PMID 27806376)
- KCNIP2: single-cell sequencing (PMID 27806376)
- KCNIP4: experiment (PMID 35105355)
- KCNJ3: experiment (PMID 35105355)
- KIF1A: experiment (PMID 35105355)
- KIF21A: single-cell sequencing (PMID 27806376)
- L1CAM: single-cell sequencing (PMID 27806376)
- LAMB2: experiment (PMID 33008897)
- LAMP1: experiment (PMID 35105355)
- LAMP2: experiment (PMID 35105355)
- LAPTM4A: experiment (PMID 35105355)
- LCAT: single-cell sequencing (PMID 27806376)
- LGALS1: experiment (PMID 35105355)
- LGALS3BP (galectin 3 binding protein): experiment (PMID 35105355)
- LGMN: experiment (PMID 35105355)
- LHFPL6: experiment (PMID 35105355)
- LIX1: single-cell sequencing (PMID 27806376)
- LPL: single-cell sequencing (PMID 27806376)
- LRIG1: single-cell sequencing (PMID 27806376)
- LRP1: experiment (PMID 35029059)
- LRP1B: experiment (PMID 35105355)
- LRRC3B (leucine rich repeat containing 3B): experiment (PMID 32485136)
- LRRC8A: single-cell sequencing (PMID 27806376)
- LSAMP (limbic system associated membrane protein): experiment (PMID 35105355)
- LUZP2 (leucine zipper protein 2): experiment (PMID 35105355)
- LXN: experiment (PMID 35105355)
- LYPD1: single-cell sequencing (PMID 27806376)
- LYPLA2: experiment (PMID 35105355)
- LYSMD2: experiment (PMID 35105355)
- MAFB: single-cell sequencing (PMID 27806376)
- Man1a: experiment (PMID 35105355)
- MAPK10: experiment (PMID 35105355)
- MATN4: experiment (PMID 35105355)
- MBP: review (PMID 33510160)
- MDGA2: experiment (PMID 35105355)
- MEF2C: experiment (PMID 34767070)
- MEIS2: experiment (PMID 35105355)
- MFAP3L: experiment (PMID 35105355)
- MGST1: experiment (PMID 35105355)
- MIR9-1HG (MIR9-1 host gene): reported as C1orf61; single-cell sequencing (PMID 27806376)
- MLC1: experiment (PMID 35105355)
- MMD2: single-cell sequencing (PMID 27806376)
- MMP16: experiment (PMID 35105355)
- MPG: reported as Mid1; experiment (PMID 35105355)
- MT-3: experiment (PMID 32764143)
- Mt1: experiment (PMID 35105355)
- MT1X: single-cell sequencing (PMID 27806376)
- MT2A: experiment (PMID 35105355)
- MT3: experiment (PMID 33657375)
- MTHFD2: single-cell sequencing (PMID 27806376)
- N-cadherin: review (PMID 31288837)
- NAALADL2: experiment (PMID 35105355)
- NAV2: experiment (PMID 35105355)
- NCAM2: experiment (PMID 35105355)
- NCKAP5 (NCK associated protein 5): experiment (PMID 35105355)
- NDRG2: experiment (PMID 32341540); single-cell sequencing (PMID 27806376)
- NDUFV3: experiment (PMID 35105355)
- nestin: review (PMID 31288837)
- NFE2L2: experiment (PMID 35105355)
- NFIA: experiment (PMID 26295203)
- NFKB1 (nuclear factor kappa B subunit 1): experiment (PMID 35105355)
- NFKBIA: experiment (PMID 35105355)
- NHSL1: experiment (PMID 35105355)
- NKAIN2: experiment (PMID 35105355)
- NOG: single-cell sequencing (PMID 27806376)
- NPAS3: experiment (PMID 35105355)
- NPC2: experiment (PMID 35105355)
- NR2F1: experiment (PMID 35105355)
- NRG1: experiment (PMID 35105355)
- NRG2: experiment (PMID 35105355)
- NRP1: single-cell sequencing (PMID 27806376)
- NRXN1: experiment (PMID 35105355)
- NTRK2 (neurotrophic receptor tyrosine kinase 2): experiment (PMID 35105355)
- NWD1: single-cell sequencing (PMID 26060301)
- OLIG1: experiment (PMID 32341540)
- OLIG2: experiment (PMID 32341540)
- OSMR: experiment (PMID 35105355)
- P2RY1: single-cell sequencing (PMID 27806376)
- PAPLN: single-cell sequencing (PMID 27806376)
- PAQR6: single-cell sequencing (PMID 26060301)
- PARD3B: experiment (PMID 35105355)
- PCDH15: experiment (PMID 32341540)
- PCDH9: experiment (PMID 35105355)
- PDE10A: experiment (PMID 35105355)
- PDGFD: experiment (PMID 35105355)
- PDGFRA: experiment (PMID 32341540)
- PDIA4: experiment (PMID 35105355)
- PDLIM4: experiment (PMID 35105355)
- PDPN: experiment (PMID 35105355)
- PDZD2: experiment (PMID 35105355)
- PEA15: single-cell sequencing (PMID 27806376)
- PER1: single-cell sequencing (PMID 27806376)
- PFKFB3: single-cell sequencing (PMID 27806376)
- PFKP: experiment (PMID 35105355)
- pGFAP: experiment (PMID 31249382)
- PHKG1: experiment (PMID 35105355)
- PISD: experiment (PMID 35105355)
- PKP4: experiment (PMID 35105355)
- PLCE1: experiment (PMID 35105355)
- PLCL1 (phospholipase C like 1 (inactive)): experiment (PMID 35105355)
- PLTP: single-cell sequencing (PMID 27806376)
- PLXDC2: experiment (PMID 35105355)
- PON2: experiment (PMID 33657375); single-cell sequencing (PMID 27806376)
- PPIB: experiment (PMID 35105355)
- PPP1R3C: single-cell sequencing (PMID 26060301)
- PPP1R3G: experiment (PMID 34376242)
- PPP2CA: experiment (PMID 35105355)
- PRDX1: experiment (PMID 35105355)
- PRDX6: experiment (PMID 35105355)
- PREX2: experiment (PMID 35105355)
- PRICKLE2: experiment (PMID 35105355)
- PRKCA (protein kinase C alpha): experiment (PMID 35105355)
- PRLHR: single-cell sequencing (PMID 27806376)
- PRRT2: single-cell sequencing (PMID 27806376)
- PRUNE2: experiment (PMID 35105355)
- PSAP: experiment (PMID 35105355)
- PTGDS: experiment (PMID 32341540)
- PTPRZ1 (protein tyrosine phosphatase receptor type Z1): experiment (PMID 35105355)
- QKI: experiment (PMID 35105355)
- RAB18: experiment (PMID 35105355)
- RAP1B: experiment (PMID 35105355)
- RASAL2: experiment (PMID 35105355)
- RASL10A: single-cell sequencing (PMID 27806376)
- RASSF4: single-cell sequencing (PMID 27806376)
- RASSF8 (Ras association domain family member 8): experiment (PMID 35105355)
- RCN2: experiment (PMID 35105355)
- REEP5: experiment (PMID 35105355)
- RFX4: experiment (PMID 34376242); single-cell sequencing (PMID 27806376)
- RGL1: experiment (PMID 35105355)
- RGMA (repulsive guidance molecule BMP co-receptor a): single-cell sequencing (PMID 27806376)
- RHBDF1: experiment (PMID 35105355)
- RHOB: experiment (PMID 35105355)
- RIDA: experiment (PMID 35105355)
- RND3: single-cell sequencing (PMID 27806376)
- RNF43: single-cell sequencing (PMID 26060301)
- RORB: experiment (PMID 35105355)
- Rpl36-ps3: experiment (PMID 35105355)
- RYR3: experiment (PMID 32485136)
- S100A1: experiment (PMID 35105355)
- S100A10: experiment (PMID 35105355)
- S100A16: experiment (PMID 35105355)
- S100A6: experiment (PMID 35105355)
- S100B: experiment (PMID 35105355)
- S100ß: experiment (PMID 31455859)
- S100β: experiment (PMID 32299492, 32469469)
- S104B: experiment (PMID 33731928)
- S1PR3: experiment (PMID 35105355)
- SAMD4A: experiment (PMID 35105355)
- SARAF: experiment (PMID 35105355)
- SBNO2: experiment (PMID 35105355)
- SCARB2: experiment (PMID 35105355)
- SCD5: experiment (PMID 35105355)
- SCG2: single-cell sequencing (PMID 27806376)
- SCG3: experiment (PMID 35105355)
- SCRG1: experiment (PMID 35105355)
- SDC4: experiment (PMID 35105355)
- SELENOK: experiment (PMID 35105355)
- SELENOS: experiment (PMID 35105355)
- SEMA6A: single-cell sequencing (PMID 27806376)
- SEMA6D: experiment (PMID 35105355)
- SERPINA3: single-cell sequencing (PMID 27806376)
- Serpina3n: experiment (PMID 35105355)
- SERPINF1: experiment (PMID 35105355)
- SERPING1: experiment (PMID 35105355)
- SF3A1: single-cell sequencing (PMID 27806376)
- SGCD: experiment (PMID 35105355)
- SHISA5: experiment (PMID 35105355)
- SHISA6: experiment (PMID 35105355)
- SHROOM3: experiment (PMID 35105355)
- SIK3: experiment (PMID 35105355)
- SLC14A1: experiment (PMID 35105355)
- SLC15A2: experiment (PMID 34376242)
- SLC16A1: experiment (PMID 35105355)
- SLC1A2: reported as EAAT2, GLT-1; experiment (PMID 31455859, 31768052, 33432193, 33609158, 34376242, 34459315, 35109872); single-cell sequencing (PMID 27806376)
- SLC1A3: experiment (PMID 35105355)
- SLC20A1: experiment (PMID 35105355)
- SLC25A18: experiment (PMID 34376242)
- SLC30A10: single-cell sequencing (PMID 26060301)
- SLC35F1: experiment (PMID 35105355)
- SLC38A1: experiment (PMID 35105355)
- SLC39A11: single-cell sequencing (PMID 27806376)
- SLC39A12 (solute carrier family 39 member 12): experiment (PMID 34376242)
- SLC39A14: experiment (PMID 35105355)
- SLC3A2: experiment (PMID 35105355)
- SLC4A4: experiment (PMID 34376242); single-cell sequencing (PMID 26060301)
- SMPDL3A: experiment (PMID 35105355)
- SORBS1 (sorbin and SH3 domain containing 1): experiment (PMID 35105355)
- SORBS2: experiment (PMID 35105355)
- SORCS2: single-cell sequencing (PMID 26060301)
- SORL1: single-cell sequencing (PMID 27806376)
- SOX2: experiment (PMID 35105355)
- SOX9: experiment (PMID 34459315, 35105355)
- SPARC: experiment (PMID 35105355)
- SPARCL1: single-cell sequencing (PMID 27806376)
- SPCS2: experiment (PMID 35105355)
- SPOCK1: single-cell sequencing (PMID 27806376)
- SPON1: single-cell sequencing (PMID 27806376)
- SREBF1: experiment (PMID 35105355)
- SRPX: single-cell sequencing (PMID 27806376)
- SSTR2: single-cell sequencing (PMID 27806376)
- ST6GAL2: single-cell sequencing (PMID 27806376)
- STAT3: experiment (PMID 35105355)
- STOX1: experiment (PMID 32485136)
- SULF1: experiment (PMID 35105355)
- SULF2: experiment (PMID 35105355)
- SYNE3: experiment (PMID 34459315)
- SYNPO2: experiment (PMID 35105355)
- SYT11: experiment (PMID 35105355)
- TACR1: single-cell sequencing (PMID 27806376)
- TAGLN3: experiment (PMID 35105355)
- TBC1D10A: single-cell sequencing (PMID 27806376)
- Tgoln1: experiment (PMID 35105355)
- THBS1: reported as TSP; experiment (PMID 31455859)
- THBS4: experiment (PMID 35105355)
- TIMP2: experiment (PMID 35105355)
- TIMP3 (TIMP metallopeptidase inhibitor 3): single-cell sequencing (PMID 27806376)
- TM9SF3: experiment (PMID 35105355)
- TMBIM6: experiment (PMID 35105355)
- TMCO1: experiment (PMID 35105355)
- TMEM100: experiment (PMID 35105355)
- TMEM151B: single-cell sequencing (PMID 27806376)
- TMEM176A: experiment (PMID 35105355)
- TMEM176B: experiment (PMID 35105355)
- TMEM178B: experiment (PMID 35105355)
- TMEM47: experiment (PMID 35105355)
- TMEM59: experiment (PMID 35105355)
- TMT1A: single-cell sequencing (PMID 27806376)
- TNS1 (tensin 1): single-cell sequencing (PMID 27806376)
- TOB2 (transducer of ERBB2, 2): single-cell sequencing (PMID 27806376)
- TPCN1: single-cell sequencing (PMID 27806376)
- TPRG1L: experiment (PMID 35105355)
- TRIL: single-cell sequencing (PMID 27806376)
- TRIM66 (tripartite motif containing 66): single-cell sequencing (PMID 26060301)
- TSC22D4: experiment (PMID 35105355)
- TSPAN12: single-cell sequencing (PMID 27806376)
- TSPAN3: experiment (PMID 35105355)
- TSPAN4: experiment (PMID 35105355)
- TSPO: experiment (PMID 34609758)
- TST: experiment (PMID 35105355)
- TTC8: experiment (PMID 35105355)
- TTPA: experiment (PMID 34376242)
- TUBA1A: experiment (PMID 35105355)
- TUBB2A: experiment (PMID 35105355)
- TUBB2B: experiment (PMID 35105355)
- UBC: experiment (PMID 35105355)
- UBE2E2: experiment (PMID 35105355)
- UQCRC2: experiment (PMID 35105355)
- USP24 (ubiquitin specific peptidase 24): experiment (PMID 35105355)
- USP53: experiment (PMID 35105355)
- VIM: experiment (PMID 35105355)
- vimentin: experiment (PMID 32299492); review (PMID 32317014)
- VWA1: experiment (PMID 35105355)
- ZFAND5: single-cell sequencing (PMID 27806376)
- ZFP36: single-cell sequencing (PMID 27806376)
- ZFP36L1: single-cell sequencing (PMID 27806376)
- ZFP36L2: single-cell sequencing (PMID 27806376)
- Zfp706: experiment (PMID 35105355)
- β-catenin: review (PMID 31288837)
